# pre-replicative complex assembly involved in nuclear cell cycle DNA replication

Organism: Xenopus laevis
Source: Gene Ontology annotations
Aspect: biological process
Evidence codes: IMP mutant phenotype

The aggregation, arrangement and bonding together of a set of components to form the nuclear pre-replicative complex, a protein-DNA complex that forms at the eukaryotic DNA replication origin and is required for replication initiation.

Shown not to apply (1):
- topbp1.L (DNA topoisomerase II binding protein 1 L homeolog): acts upstream of or within, IMP PMID:12438414; IMP PMID:12743046

Identifier: GO:0006267
Synonyms: nuclear pre-replicative complex assembly
Parent terms: is a pre-replicative complex assembly involved in cell cycle DNA replication; part of nuclear DNA replication
